# response to hydrogen peroxide

Organism: Mus musculus
Source: Gene Ontology annotations
Aspect: biological process
Evidence codes: IBA biological aspect of ancestor; IDA direct assay; IEA electronic annotation; IMP mutant phenotype; ISO sequence orthology; ISS sequence or structural similarity

Any process that results in a change in state or activity of a cell or an organism (in terms of movement, secretion, enzyme production, gene expression, etc.) as a result of a hydrogen peroxide (H2O2) stimulus.

Genes annotated directly (22):
- Trpa1 (transient receptor potential cation channel, subfamily A, member 1): acts upstream of or within, IMP PMID:18398506
- Lig1 (ligase I, DNA, ATP-dependent): acts upstream of or within, IMP PMID:21390131
- Fchsd1 (FCH and double SH3 domains 1): acts upstream of or within, IMP PMID:34168078
- Crk (Crk proto-oncogene, adaptor protein): involved in, ISO; IEA
- Sirt1 (sirtuin 1): involved in, ISS; IEA; ISO
- Cryaa (crystallin, alpha A): acts upstream of or within, IMP PMID:17438522 | involved in, ISO
- Casp3 (caspase 3): involved in, ISO; IEA
- Abcc9 (ATP-binding cassette, sub-family C member 9): acts upstream of or within, IMP PMID:24648545
- Cryab (crystallin, alpha B): acts upstream of or within, IMP PMID:17438522 | involved in, IEA
- Park7 (Parkinson disease (autosomal recessive, early onset) 7): acts upstream of or within, IDA PMID:15784737; IMP PMID:15784737
- Sod2 (superoxide dismutase 2, mitochondrial): acts upstream of or within, IMP PMID:15642323 | involved in, IEA
- Prkaa1 (protein kinase, AMP-activated, alpha 1 catalytic subunit): involved in, IMP PMID:20647423
- Prdx3 (peroxiredoxin 3): involved in, IEA; ISO
- Gpx1 (glutathione peroxidase 1): acts upstream of or within, IMP PMID:14732290; IMP PMID:16373599 | involved in, ISS; IBA; IEA; ISO
- Bcl2 (B cell leukemia/lymphoma 2): acts upstream of or within, IMP PMID:12855558 | involved in, IEA
- Ppp2cb (protein phosphatase 2 (formerly 2A), catalytic subunit, beta isoform): acts upstream of or within, IMP PMID:16717086
- Kpna4 (karyopherin subunit alpha 4): acts upstream of or within, IMP (occurs in testis) PMID:23773962
- Sod1 (superoxide dismutase 1, soluble): acts upstream of or within, IMP PMID:15642323
- Mmp2 (matrix metallopeptidase 2): involved in, ISO; IEA
- Cat (catalase): involved in, IBA
- Ppp1r15b (protein phosphatase 1, regulatory subunit 15B): acts upstream of or within, IMP PMID:14638860
- Nr4a3 (nuclear receptor subfamily 4, group A, member 3): acts upstream of or within, IMP PMID:20566846

Genes annotated directly: involved in, IEA (14):
Areg, Bak1, Capn2, Cdk1, Col1a1, Dusp1, Eef2, Hspd1, Jun, Kcna5, mt-Nd6, Pdgfrb, Star, Txnip

Genes annotated directly: involved in, ISO (11):
Ptk2b, Casp6, Slc4a1, Lck, Hmox1, Pld2, Gja3, Adam9, Mb, Cyp11a1, Mapk8

Further genes annotated to more specific terms (75):
Setx, Ripk1, Hdac2, Txn1, Apex1, Mdm2, Pcna, Hsp90aa1, Prkcd, Nqo1, Anxa1, Ripk3, Ngb, Fyn, Ppif, Mapk7, Ppef2, Mapk13, Cbx8, Trpm2, Il18rap, Cyp1b1, Hspa8, Zfp277, Pdgfd,
Oser1, Ect2, Rhob, Top2b, Fabp1, Becn1, Nfe2l2, Rbfox2, Tnfaip3, Ern1, Zfp580, Kdm6b, Foxo1, Cst3, Abl1, Cfl1, Il6, Capn1, Ednra, Aqp1, Src, Plekha1, Myb, Sirt6, Hdac6,
Rnf146, Cdkn2a, Map3k5, Rps3, Rela, Nppa, Ankzf1, Net1, Axl, Bnip3, Lcn2, Klf2, Ezh2, Sirpa, Klf4, Ppp5c, Fxn, Cpe, Edn1, Stat6, Smpd3, Pcgf2, Hsf1, Trpc6, Sphk1

Identifier: GO:0042542
Parent terms: is a response to reactive oxygen species
Child terms with annotated genes: detoxification of hydrogen peroxide (3); cellular response to hydrogen peroxide (83)
